GO term: regulation of synaptic vesicle exocytosis
Species: Bos taurus
Database: Gene Ontology annotations
Description: Any process that modulates the frequency, rate or extent of synaptic vesicle exocytosis.
Identifier: GO:2000300
Parent terms: is a regulation of neurotransmitter secretion; is a regulation of regulated secretory pathway
Regulates: regulates synaptic vesicle exocytosis
Child terms with annotated genes: regulation of calcium ion-dependent exocytosis of neurotransmitter (1); negative regulation of synaptic vesicle exocytosis (3); positive regulation of synaptic vesicle exocytosis (1)
Aspect: biological process
Evidence codes: IBA biological aspect of ancestor; IEA electronic annotation

Genes annotated directly (1):
- SV2C (synaptic vesicle glycoprotein 2C): involved in, IBA; IEA

Genes annotated directly: involved in, IEA (11):
- DVL1 (dishevelled segment polarity protein 1)
- FBXO45 (F-box protein 45)
- GPR151 (G protein-coupled receptor 151)
- LRRK2 (leucine rich repeat kinase 2)
- PREPL (prolyl endopeptidase like)
- PRKCB (protein kinase C beta)
- SLC4A8 (solute carrier family 4 member 8)
- SNAPIN (SNAP associated protein)
- STXBP5L (syntaxin binding protein 5L)
- SV2B (synaptic vesicle glycoprotein 2B)
- SYN1 (synapsin I)

Genes annotated directly: involved in, IBA (4):
- SYT8 (synaptotagmin 8)
- DTNBP1 (dystrobrevin binding protein 1)
- SYT1 (synaptotagmin 1)
- RIMS1 (regulating synaptic membrane exocytosis 1)

Further genes annotated to more specific terms (3):
A0A3Q1NCE9 RAP1B RAP1A
